NLS-bearing protein import into nucleus
Sus scrofa, Gene Ontology annotations

The directed movement of a protein bearing a nuclear localization signal (NLS) from the cytoplasm into the nucleus, across the nuclear envelope.

Identifier: GO:0006607
Synonyms: NLS-bearing substrate import into cell nucleus; NLS-bearing substrate import into nucleus; NLS-bearing substrate transport from cytoplasm to nucleus; NLS-bearing substrate-nucleus import
Parent terms: is a protein import into nucleus
Aspect: biological process
Evidence codes: IBA biological aspect of ancestor; IEA electronic annotation

Genes annotated directly (5):
- IPO5 (importin 5): involved in, IEA
- KPNA2 (karyopherin subunit alpha 2): involved in, IBA; IEA
- KPNA4 (karyopherin subunit alpha 4): involved in, IBA; IEA
- KPNB1 (karyopherin subunit beta 1): involved in, IEA
- RGPD4 (RANBP2 like and GRIP domain containing 4): involved in, IBA; IEA

Genes annotated directly: involved in, IBA (4):
KPNA5, KPNA6, KPNA7, NUP35
